GO term: base-excision repair
Species: Candidozyma auris
Database: Gene Ontology annotations
Description: In base excision repair, an altered base is removed by a DNA glycosylase enzyme, followed by excision of the resulting sugar phosphate. The small gap left in the DNA helix is filled in by the sequential action of DNA polymerase and DNA ligase.
Identifier: GO:0006284
Synonyms: BER
Parent terms: is a DNA repair
Child terms with annotated genes: base-excision repair, AP site formation (1)
Aspect: biological process
Evidence codes: IEA electronic annotation

Genes annotated directly: acts upstream of or within, IEA (10):
CJI97_002946, CJI97_005338, CJI97_005578, B9J08_005496, B9J08_002569, B9J08_000046, B9J08_005065, CJI97_005149, CJI97_000052, B9J08_005256

Further genes annotated to more specific terms (1):
- B9J08_002385
